Organism: Mus musculus
Source: miEAA, GO Annotations indirect mature

microRNAs (1):
mmu-miR-124-3p

microRNA set: cellular response to triacyl bacterial lipopeptide (GO:0071727)
